# GLYR1 (glyoxylate reductase 1 homolog)

Organism: Homo sapiens
Source: ChEA3 tissue library, all tissues
Content: genes co-expressed with the factor in samples of this tissue

Co-expressed genes (300):
U2AF2, UPF1, ACIN1, UBTF, KHSRP, ATXN7L3, CCAR2, PRRC2A, PBX2, HNRNPUL2, KDM5C, NOP9, HNRNPUL1, TAOK2, TAF15, HNRNPL, HDGF, PRPF19, GANAB, ILF3, HIRA, RCC2, MINK1, SRRM2, ZC3H7B,
PTBP1, SMG5, EIF4G1, DNM2, BAG6, SUPT6H, SF1, CARM1, PPP6R1, NACC1, ARF3, ATXN2L, FUS, EEF2, GNB1, LMNB1, MLEC, PTPA, ISY1-RAB43, AKT1, ANAPC2, BLTP2, APH1A, SCAF1, HNRNPA3,
STRN4, TRIM28, TRAF7, RAB35, SREBF2, NFE2L1, FBXL19, SBF1, GCN1, CNOT3, ANKRD52, DCAF15, EIF3B, INPPL1, AP3D1, CPSF7, LDB1, DAZAP1, POM121, REXO1, SEPTIN9, YBX1, GATAD2A, SUPT5H, POLR2A,
SEC16A, SNRNP70, SZRD1, INTS1, MOGS, SKI, WDR82, LARP1, PHRF1, RAD23B, MAZ, NELFB, HTT, PRR12, FUBP3, PRKCSH, NEURL4, GTF3C1, SF3A1, RUSF1, FAM168B, TMEM259, ERF, HCFC1, DYNLL2,
CHERP, ZDHHC5, SLC39A7, PLCG1, CIC, SRRT, HNRNPUL2-BSCL2, SH3BP5L, CMTR1, SYMPK, CLUH, PACSIN2, HNRNPM, PPP1R9B, GNB2, USP19, KLF16, CSNK1G2, GSK3A, LENG8, RAVER1, CDC42BPB, VARS1, LMNB2, UBA1,
PRPF8, KPNB1, SEC61A1, SSRP1, WDTC1, LASP1, CHD4, FBRS, PES1, SENP3, MTA1, BAZ2A, SMARCD2, SART1, SRCAP, RNF40, PSMD3, TATDN2, SDF4, PRRC2B, REPIN1, TRAPPC10, TCF3, DIAPH1, INCENP,
DDX17, EIF4H, ABL1, SNRNP200, KDM3B, ZMIZ2, SYNGAP1, ZNF592, MLLT1, CHD3, ERGIC1, TFE3, AP2B1, RNF44, DLST, DHX38, CAPNS1, WDR1, UBP1, DDX42, MCM3AP, RAPGEF1, CLASRP, DHX37, CABIN1,
TNPO2, ACTR2, CHMP4B, ARHGEF2, GAK, HDLBP, CALR, ZNF664, SAFB, UBN1, ARHGEF11, HNRNPAB, MFN2, NUP210, PLXNB2, TRAF4, HK1, ILRUN, CLCN7, SRF, ZNF865, PCNX3, RAB5B, TCF20, SLC4A2,
FLII, LONP1, HNRNPD, DNAJC5, SMARCD1, DVL3, PRKACA, FAM120A, GPR107, SP1, USP5, PIEZO1, GRK2, NCOR2, TBC1D9B, CENPB, HYOU1, TMEM63B, MTA2, PPP1R12C, LRRC59, ZNF598, XAB2, KMT2B, SMPD4,
GNAI2, HNRNPK, TKT, USF2, INO80E, SIN3B, PNPLA6, ATN1, HNRNPU, DGCR2, RAB1B, MYBBP1A, CNOT12, KDM2A, BRD2, TRRAP, NDOR1, NUCB1, MAPKAPK2, PTPN23, ACTN4, HUWE1, AARS1, CAPN15, MARK2,
KLF13, ZBTB12, AP1B1, DENND4B, PPP3R1, BTBD2, MGAT4B, JPT2, ARHGAP35, DGKZ, SETD1A, RANGAP1, FKBP4, ADAR, MYH9, BSG, WDR5, LSM14B, SMG7, RNF187, TLE5, SH3GLB2, DDX39B, NDST1, CPSF1,
CNOT1, TLN1, PABPC1, GBF1, DDB1, NUMA1, FOXO4, ATP2A2, ADD1, SCRIB, CERS2, MID1IP1, ARFGAP1, BCL9L, ZNF777, PDAP1, EHBP1L1, NOMO1, SFPQ, OGDH, MAML1, POM121C, RAB5C, KHNYN, TAF1C
